Gene list: Lemierre syndrome
Species: Homo sapiens
Database: Enrichr library Rare Diseases AutoRIF Gene Lists
Set type: genes associated with a disease
Resource: https://amp.pharm.mssm.edu/geneshot/

Genes (17):
- AUH (AU RNA binding methylglutaconyl-CoA hydratase)
- BCR (BCR activator of RhoGEF and GTPase)
- OMP (olfactory marker protein)
- POLE (DNA polymerase epsilon, catalytic subunit)
- CRP (C-reactive protein)
- ALK (ALK receptor tyrosine kinase)
- AFP (alpha fetoprotein)
- MAL (mal, T cell differentiation protein (MAL blood group))
- IK (IK cytokine)
- LARS1 (leucyl-tRNA synthetase 1)
- TNN (tenascin N)
- PALM (paralemmin)
- HP (haptoglobin)
- MTHFR (methylenetetrahydrofolate reductase)
- MSN (moesin)
- CFP (complement factor properdin)
- FES (FES proto-oncogene, tyrosine kinase)
